Organism: Homo sapiens
Source: Enrichr library Rummagene transcription factors
Set type: gene sets mined from supplementary tables of open-access papers
Resource: https://rummagene.com/

Genes (18):
NSD2 STAT5B TEN1 TERF1 TERF2 TERF2IP TERT TET2 TINF2 TP53 U2AF1 ULK1 USP7 WRAP53 WT1 YLPM1 ZRSR2 ZRSR2P1

Set: PMC9006286-advancesADV2021004856-suppl1.docx-6-STAT3 STAT3
Study: PMC9006286
